vagal placode 1
Danio rerio, Alliance of Genome Resources curated wild-type expression

Epibranchial placode that gives rise to vagal ganglion 1.

Identifier: ZFA:0001297
Parent terms: is a epibranchial placode
Aspect: zebrafish anatomy

Genes expressed here (4):
- pax2a (paired box 2a): (Pharyngula:Prim-5, immunohistochemistry) PMID:24358375; (Pharyngula:Prim-5, RNA in situ) PMID:17215310
- cdh6 (cadherin 6): (Pharyngula:Prim-15, RNA in situ) PMID:16488669
- cdh10a (cadherin 10, type 2a (T2-cadherin)): (Pharyngula:Prim-15, RNA in situ) PMID:16488669
- neurog1 (neurogenin 1): (Pharyngula:Prim-5, RNA in situ) PMID:16077091
